Organism: Danio rerio
Source: Alliance of Genome Resources disease annotations
Evidence codes: IEA electronic annotation

Associated genes (1):
- gpr156 (G protein-coupled receptor 156): implicated via orthology, IEA based on GPR156 (Hsa)

Disease: autosomal recessive nonsyndromic deafness 121
An autosomal recessive nonsyndromic deafness characterized by congenital or prelingual moderate sensorineural hearing loss that has material basis in homozygous or compound heterozygous mutation in the GPR156 gene on chromosome 3q13.
Identifier: DOID:0070675
Synonyms: DEAFNESS, AUTOSOMAL RECESSIVE 121; DFNB121; HEARING LOSS, AUTOSOMAL RECESSIVE 121
Parent terms: is a autosomal recessive nonsyndromic deafness
